Transcription factor: ZNF536 (zinc finger protein 536)
Species: Homo sapiens
Database: ChEA3 tissue library, colon
Content: genes co-expressed with the factor in samples of this tissue

Co-expressed genes (300):
TMEM200C, RGS8, EFS, RFX4, RBFOX1, XKR7, NCAM1, TMEM178A, GRM3, CADM3, CTNNA2, SLC1A2, SLC17A6, SMIM10L2A, LRRC7, PRICKLE2, CLVS2, SYT16, SALL1, RP11-100G15.10, SMIM10L2B, NR2E3, BAALC, RP11-755J8.1, FIGNL2,
LAMP5, SSPN, CTD-2285G11.1, RBMY2NP, AKR1C8, GFOD3P, FADS2B, ERLEC1P1, FEZ1, RP11-17M15.2, TMEM132D, CSPG4P11, DNM1P51, SCUBE1, MLLT11, CCDC179, RP11-822E23.6, ANKRD6, INA, CCDC192, RFPL1, NEFL, SLC6A5, DLGAP2, ZCCHC18,
CHFR, AC007875.2, RPSAP41, ZNF705EP, VIPR2, PZP2P, SCN3A, CHL1, HSFY2, RP11-834C11.7, AC090958.5, SCG3, TDH, RP11-404P21.9, CLEC20A, KIF28P, RGMA, ARMH4, SERTM2, PGBD4P3, NKX2-2, RP11-266K4.1, LILRP2, ATE1OSP, KCNK4,
KRTAP5-11, HCG22, OR52H2P, CEP164P1, ARNT2, ENPP7P2, RP11-182J1.14, SALL2, BPIFB9P, AC016582.2, CYP4F24P, ASTN1, RP11-403I13.4, FAM25BP, AC213203.1, GPR79P, PDXDC2P, CTXN2, NBPF5P, CTD-2207L17.1, PFN1P8, DASS-23B5.1, PFN1P4, AC025263.3, ENPP7P4,
RP11-382B18.5, AC004381.8, RP1-172N19.1, CEACAM20, DEFB109D, NUP210P3, AC007228.8, COL6A4P2, COX7BP2, CTC-295J13.3, TRGV1, ENPP7P3, CDC50CP, ZNF839P1, RP11-481L19.2, RP11-15B24.3, RP11-119D9.4, RNF126P1, SLC12A5, GIMD1, GLUD1P6, ZNF608, DEFB109B, HMGN2P47, RP11-481L19.3,
AC144568.4, RP11-58C22.1, RP11-157L3.6, ENPP7P7, AC131097.4, CSPG4P5, RP11-885B4.2, SULT1A3, RP11-508N22.9, DEFB131A, AC007283.4, RP11-433C9.3, MOXD2P, RP11-303G3.6, PFN1P10, TTC36, MGAM2, RP3-511B24.5, SPDYE18, RP11-369J21.13, OR2A1, GLUD1P2, RP11-403I13.9, RP11-84A14.6, RP13-210D15.4,
PPP1R2P1, OR5BK1P, OR5AH1P, KRT6C, RP11-262H14.11, ANKRD20A18P, CTD-2313N18.7, RP11-12A20.11, AC130709.1, GRIFIN, RP11-248C1.3, SPINK7, RP11-351O2.2, AP005242.1, AC092835.2, CR848007.2, OR8T1P, RP11-98L12.2, RP11-586K12.13, HMGN2P35, FAM25G, UBE2Q2P11, AC005779.2, TRIM26BP, PDZK1P1,
DEFB109A, GUCY1A2, PARP4P3, CLDN34, RP13-210D15.9, IFITM4P, RP11-340E6.1, ZNF883, TMC3, PFN1P3, ANTXRLP1, PHF24, HMGN2P38, RP11-204M4.2, SSPOP, XX-FW81066F1.2, FAM238A, NPM1P43, ETDB, VXN, NUS1P2, RP4-614O4.11, BP-2189O9.2, RP11-690I21.3, PTP4A1P6,
CSPG4P13, PGA5, RP3-465N24.5, RP11-1221G12.2, RAB40AL, ENPP7P1, RP11-214K3.25, C4orf50, KRTAP5-2, CYP4A26P, RP11-343C2.7, ACOT6, ZNF705A, USP9YP14, AP002884.2, CALR4P, MRPL35P3, BMS1P1, C5orf67, MRPS6P2, RP11-141C7.5, C3orf85, RP11-192I24.1, BP-2171C21.2, RNY4P13,
NIPA2P1, RP11-1223D19.1, ABCB1, CPLX3, PRSS51, OR52V1P, RP11-402G3.5, CCDC200, UBE2L2, TTYH1, RP11-440I14.4, AC114737.3, CD99P1, RPL13P6, MED28P7, RP11-23J9.7, RP11-553K23.2, LINC00674, BMS1P2, GOLGA8M, PFN1P6, CH17-478G19.2, RPS21P4, OR7E13P, STRIP1,
RP11-403P17.5, RP11-100G15.12, RP11-23J9.6, AC009120.3, RP11-141C7.2, BMS1P7, MT1CP, AC018804.6, FAM25A, HMGN2P27, HMGB3P20, RSU1P3, GOLGA2P8, VPS11, AC010642.2, LGALS9DP, PLGLA, GABARAPL3, AC000095.12, RP11-74M13.5, HMGB1P35, PPP1R2P2, FABP7, RP11-480I12.9, RP11-727A23.8,
PLP1, GS1-124K5.8, ALG1L2, AC073135.8, CICP6, RP11-206L10.8, RP11-343C2.9, SLC6A21P, OR14A2, ZNF550, RP5-937E21.8, KRT89P, DCC, RP11-260N14.1, TMEM132B, LGALS17A, ZNF404, FAM27D1, ADRB3, GFAP, RP11-6B6.3, KHDRBS2, SHISA6, MAP6, ADAM20P1
